Exophiala dermatitidis: curated Gene Ontology annotations
Source: UniProt-GOA
Evidence codes: EXP inferred from experiment; ISS sequence or structural similarity

ATP hydrolysis activity (molecular function, GO:0016887)
- Q8X119 (Actin): enables, ISS

chitin synthase activity (molecular function, GO:0004100)
- CHS5 (Chitin synthase 5): enables, EXP PMID:19431044; enables, EXP PMID:18992354
- CHS3 (Chitin synthase 3): enables, EXP PMID:12146758
- CHS4 (Chitin synthase 4): enables, EXP PMID:10569783

plasma membrane (cellular component, GO:0005886)
- CHS5: located in, EXP PMID:18992354; located in, EXP PMID:19431044
